# Micrencephaly corpus callosum agenesis

Organism: Homo sapiens
Source: Enrichr library Rare Diseases AutoRIF Gene Lists
Set type: genes associated with a disease
Resource: https://amp.pharm.mssm.edu/geneshot/

Genes (154):
SAMHD1, ZNF124, EMX2, SELL, POR, FGF8, FRMD7, RUSC2, CDK5RAP2, SMS, INS, ZIC2, NFIA, FMN2, TUBB2B, KIF15, WWOX, STIL, NUFIP1, DRC8, PKHD1, ADSS2, LHX1, LARS1, CHRNA7,
GLI2, NOX3, BCL11A, DCX, F5, HOXD13, EOMES, ARX, NAV1, TGIF1, DYRK1A, TUBA8, RAB3GAP2, MEF2C, FGFR1, KAT6B, PRKCH, PAK3, PDHB, SPOCK1, AKT3, CASK, CDKL5, DAB1, YWHAE,
PDC, DCC, TREX1, SPARC, ZNF148, EPG5, GAN, FGF1, KY, FAS, RAB3GAP1, KAZALD1, DMRTA2, DOLK, SLC1A4, PTER, HHIP, KIF21B, DHCR7, SIN3A, C5, SDCCAG8, AMPD2, FGFR3, TUBA1A,
SCN2A, TBP, ZEB2, L1CAM, CORO1C, DLAT, CHAT, PRKD1, SEMA4G, USP34, KCNQ2, GABRD, ACTB, KIF26B, WDR4, PCDH17, HTR5A, SLC25A19, DHCR24, INA, PNKP, EN2, NPS, DMXL2, PDHA1,
ATG16L1, PAPOLG, NEUROD1, LIG4, STXBP1, TUBG1, SHH, SCN8A, PAX6, PTPN11, ZBTB18, PCDH8, PAX2, COX20, ITSN1, TUBB3, SMYD3, CHRM3, FOXG1, AFG2A, FRMD4A, HTR2A, CEP170, TRIO, RAD51C,
XK, RELN, FGFR2, ITCH, HP, STEAP3, ARF6, XPO1, NOVA1, CYP11B2, HNF1B, FRY, HNRNPU, RB1, XRCC4, POLE, NDE1, MECP2, PCSK9, HERC1, SIX3, TBX4, FLNA, MAL, PAFAH1B1,
ASPM, PQBP1, LMX1B, MAK
